Organism: Homo sapiens
Source: ChEA3 tissue library, urinary
Content: genes co-expressed with the factor in samples of this tissue

Co-expressed genes (300):
WDR38, AK4P5, RP11-1021O19.2, IFIT1P1, ACTBP7, PLA2G12AP1, FNDC8, SOWAHD, RP11-174O3.1, RP11-576N17.4, CH17-184J24.1, AC017104.4, AP001331.1, CNTF, RPL22P5, RP11-108F13.2, RP11-38J22.2, RP11-66N11.6, RP11-302M6.4, RP1-152L7.8, TSSK1A, HSFY3P, ABHD17AP3, DADB-127H9.10, PRSS54,
KRT18P48, RP11-460N20.7, CICP26, TP53TG5, SAPCD2, FREY1, GHC-602D8.2, KCNV2, SACK1D, SNX18P7, INCENP, AC114776.1, MYL12BP1, KRT18P18, CTD-3148I10.9, RP3-336K20__B.2, H2BC20P, GDF1, RP11-206P5.2, LMNB2, RP11-121C6.4, FEM1AP4, RPL3P11, MAP2K1P1, CATSPERQ,
FKRP, RP11-528A10.1, RP11-552F3.12, NOC2LP2, RP3-425P12.4, CICP9, KRT18P37, RAVER1, IRAK1, RP11-863N1.4, POU5F1P2, UPF3AP1, PGAM1P12, GTSE1, CYCSP12, RPS2P48, ABCD1P3, ZNF687, DUX4L21, SLC2A3P1, RP11-621H8.2, CHERP, SLC25A1P1, RNF152P1, RP11-751K21.1,
RP11-125H8.1, TCAF1P1, FKBP4P7, GATAD2A, SUV39H1, FDPSP8, ACRV1, YTHDF2P1, RP11-435F17.1, AP002414.1, RPSAP60, TMEM183AP1, ELMO2P1, CDC20, DPH2, MYCLP2, CTB-70D19.1, ABHD17AP5, RP11-49I11.3, RP11-548K12.10, ZNF646P1, RP11-454K7.2, FAM106C, PIN1P1, KB-1517D11.2,
TMEM201, SLX9P3, MLNR, MREGP1, AL162151.3, RP11-60C6.3, RP11-778D9.4, RP3-337H4.6, RPL7P46, NUS1P3, RP11-144H23.2, CTSLP6, BCLAF1P2, RP11-335F8.2, SLC7A1, FOXD4L6, FOXD4L3, AC103564.6, MAP1S, PIP5KL1, MAPK6P4, PRG3, RP11-71B7.1, OR7E33P, CTD-3233P19.7,
RP11-289I10.2, NOC2L, RCC2P7, CICP17, NOP9, AC003002.4, POLRMTP1, MRPS16P2, PPP1R11P1, RPS6P22, GTPBP3, CA15P1, CNN2P9, AHCYP4, DPP9, POLR3GP2, TUBB8P8, GRPEL2P3, RP11-545M17.3, OR7E10P, CDCA5, E2F1, NLE1, MNX1, ELK2AP,
HMGB1P19, RPSAP4, CMTM1, FHP1, RP11-662I13.1, IMPDH1P4, CICP18, CNN2P12, RPSAP2, CTD-3222D19.2, RP13-582O9.6, RP5-878I13.1, CICP13, RP4-777G9.1, RP11-1094M14.8, ETF1P1, CT45A11P, ATP5MF-PTCD1, PIGCP2, NDOR1, BAK1P2, BARHL1, KCNQ5, RP11-254A17.1, RBM17P1,
SEPTIN14P12, CKAP2L, RP11-134K1.2, CKS1BP6, NACC1, LRRC47, CSNK1G2P1, PPP6R2P1, RP4-597N16.1, WIZ, PHB1P5, AC097711.1, DAMA-236L13.20, H2AC3P, XRCC6P5, LHB, ULBP3, SZRD1, RP11-12D5.5, OR7E87P, RP11-320J16.1, CTC-523E23.9, GNL3LP1, RPSAP46, HNRNPA1P2,
PHB1P18, FEN1P1, RP11-77K12.1, RP1-232L24.4, RPS2P6, NCR2, FNDC3CP, CEP55, HASPIN, GJC2, NPM1P9, TNPO2, ZNF367, KRT18P9, ZNF285BP, PROB1, VARS1, YAP1P1, RP11-566K19.8, RPL34P22, NANOGNBP3, NUP188, TWNK, RP11-667M19.5, HINT1P1,
TPX2, AC005682.6, AC096582.9, RP11-578F21.10, CDKN2A, E2F2, DCLRE1B, C11orf42, RP11-424C20.2, AC068831.17, TCEA1P4, RNF225, EIF4G1, GMEB2, POP1, RHOQP1, EDC4, RP11-468E2.6, TTLL12, HMGB2P1, CTBP2P1, RP1-169I5.4, RPS7P1, UCK2, PPIAP28,
RP11-365F18.6, RCC1, ATP6V1G1P2, HCFC1, NTF6A, RP11-346J10.3, FMR1, DHX37, PRRC2A, RP11-93O14.1, RP11-170L3.7, PLK1, PRDM13, RP5-891H21.5, CCNF, RPS26P28, LHFPL4, ZNF282, GALR2, CENPO, RP11-149F8.3, CEP72, GNG13, HNRNPA1P13, AL022345.7,
RP11-243J16.8, RAET1K, CDCA4, EEF1GP5, UBIAD1, E2F8, ESPL1, MBD3, ZNF79, RP11-121C1.1, IPO4, E2F7, CTD-2571E19.3, KIFC1, GGN, RP11-812E19.14, TUBBP10, SBF1, OTX1, AFG2B, NUP62, MIEF1, TSSK5P, CTB-161J7.2, ORC1

Transcription factor: FOXD4L4 (forkhead box D4 like 4)
